Gene set: protein localization to adherens junction (GO:0071896)
Species: Danio rerio
Database: FishEnrichr library GO Biological Process GeneRIF Predicted zscore
Set type: genes predicted for the term from their co-expression with genes already linked to it

Genes (86):
smyhc1 epha4a rbp3 opn1lw1 col1a1b vclb vgll4b vsx1 fgfr2 meis1b mylpfa tbx2b dusp6 lamb1a myo1b six3b col2a1b hs3st3l myo1cb cemip2 ajuba tp53bp2a tgfb3 sox9a rock2a
krt8 dtnba frem3 igf2bp1 col12a1a creb3l2 foxo4 lum cep290 frem1b akt2 prnpa ackr3b fzd2 wls rpl22l1 col18a1a jam3b boc rpl5a vsx2 inppl1a rho zeb1b fbn3
rab11a amotl2a pde6c mdka stra6 aqp3a naca opn1lw2 plod1a myo18aa tp63 macf1a rpl36 net1 gatd3l smyd1a cd2ap vdac2 cfl1l slc6a9 col4a6 fezf2 tfap2c cdon myh10
ndrg1b col4a5 ybx1 iars1 plxnb2a.1 yap1 elovl4b notch3 cav1 tfap2a ephb4b
